Deafness craniofacial syndrome
Homo sapiens, Enrichr library Rare Diseases AutoRIF ARCHS4 Predictions

Set type: genes associated with a disease
Resource: https://amp.pharm.mssm.edu/geneshot/

Genes (200):
SEMA6A, FANCI, CDC25A, HNRNPK, HNRNPA2B1, NINL, CSE1L, SNRNP200, SMO, RCC2, CHAF1A, VCP, CAPRIN1, CCT4, MYBBP1A, CDC20, NCAPG2, EIF4G1, TUBA1B, ADGRL2, H2AX, KIFC1, MDK, HNRNPAB, SERBP1,
SALL2, IGFBP2, SSRP1, PRKDC, PFAS, CCT7, MACROH2A2, PTBP1, CCT6A, LMNB1, PHGDH, UBA1, HCFC1, AHCY, HNRNPC, WDR5, HNRNPM, FUBP3, CCT3, KPNB1, TMEFF1, SMPD4, INCENP, ZIC5, CHERP,
CDH2, PRRC2B, AIF1L, G3BP1, HNRNPD, HSPD1, SAFB, CBX2, CCAR2, LLGL1, TRIM28, MSH2, NUCKS1, PSIP1, CBX5, TMEM97, ZMYM3, MYBL2, DDB1, LARP1, PARP1, IGF2BP3, UNG, PPP2R1A, SMARCC1,
PAICS, MCM4, FZD7, NASP, HNRNPA1, SOX12, SLC16A1, PPP5C, NT5DC2, CSNK2A1, PGAM1, CHD4, TICRR, RCOR2, VARS1, FBXL19, GLI2, LIN28A, EEF2, TIMELESS, MTA1, IPO5, ROBO1, SMARCA5, RRP1B,
ACTG1, HNRNPU, GCN1, HACD3, EIF3A, DHX9, HNRNPA3, SMARCA4, PTPRS, SMARCD1, KHDRBS1, TCF3, XRCC5, USP5, KIF4A, TUBB, GPC4, MARCKSL1, CDK16, MCM7, SPINDOC, GTF2I, SEPTIN2, ZBTB12, PPM1G,
LRP6, NSD2, GTF3C1, BUB1B, B4GALNT4, CKAP5, SREBF2, TSR1, XRCC6, KIF26A, NLN, RAC3, LOC102724560, CSNK1E, USP22, SQLE, PRPF8, SF3B3, PODXL, DAG1, CTPS1, FSCN1, TENM3, PRRC2A, SEPHS1,
NIPSNAP1, TPX2, ESPL1, HNRNPUL1, NONO, NUP205, KHSRP, EHMT2, SAE1, LMNB2, LRRN1, FOXM1, U2AF2, VANGL2, XPO1, MCM3, HMGN1, CDCA5, SFPQ, CBX1, DBN1, CAD, TRIM71, PSAT1, MCM2,
VRTN, TEAD2, ILF3, E2F1, SRSF1, KDM1A, STIP1, BCL9, IGF2BP1, YWHAE, HMGB3, TMPO, CTB-50L17.10, HNRNPH3, MYH10, JPT2, HNRNPA0, UBA2, CCNA2, UBFD1, G3BP2, SUPT16H, NCAPD2, PRMT1, RAN
